Gene list: maturation of SSU-rRNA from tricistronic rRNA transcript (SSU-rRNA, 5.8S rRNA, LSU-rRNA) (GO:0000462)
Species: Caenorhabditis elegans
Database: WormEnrichr library GO Biological Process 2018
Set type: genes annotated to a Gene Ontology biological process

Genes (20):
lpd-2 toe-1 rps-16 rpsa-1 K05C4.5 Y53C12B.1 rha-2 nol-10 tag-151 wdr-46 Y41C4A.9 rrsr-1 mrps-11 mrps-9 rps-21 T22H9.1 F55F8.3 rps-14 Y61A9LA.10 rps-8
